TESTICULAR CELL LINE
Homo sapiens, Enrichr library TISSUES Curated 2025

Set type: genes or proteins expressed in a tissue or cell type
Resource: https://tissues.jensenlab.org/Search

Genes (9):
BORA, IKZF5, CCDC117, DDX60L, DCAF17, LRIF1, FBH1, RFFL, VMA21
